Rasamsonia emersonii CBS 393.64: curated Gene Ontology annotations
Source: UniProt-GOA
Evidence codes: ISS sequence or structural similarity

nitrogen utilization (biological process, GO:0019740)
- T310_5354 (D-amino-acid oxidase): involved in, ISS

obsolete D-amino acid metabolic process (biological process, GO:0046416)
- T310_5354: involved in, ISS

D-amino-acid oxidase activity (molecular function, GO:0003884)
- T310_5354: enables, ISS

FAD binding (molecular function, GO:0071949)
- T310_5354: enables, ISS

peroxisome (cellular component, GO:0005777)
- T310_5354: located in, ISS
